GO term: regulation of type B pancreatic cell development
Species: Mus musculus
Database: Gene Ontology annotations
Description: Any process that modulates the frequency, rate or extent of pancreatic B cell development.
Identifier: GO:2000074
Synonyms: regulation of pancreatic B cell development; regulation of pancreatic beta cell development
Parent terms: is a regulation of cell development
Regulates: regulates type B pancreatic cell development
Child terms with annotated genes: negative regulation of type B pancreatic cell development (1); positive regulation of type B pancreatic cell development (2)
Aspect: biological process
Evidence codes: IEA electronic annotation; IMP mutant phenotype; ISO sequence orthology

Genes annotated directly (3):
- Bmal1 (basic helix-loop-helix ARNT like 1): involved in, IMP PMID:20562852
- Clock (clock circadian regulator): involved in, IMP PMID:20562852
- Rheb (Ras homolog enriched in brain): involved in, IEA; ISO

Further genes annotated to more specific terms (3):
Bad Cftr Rfx3
